Organism: Homo sapiens
Source: miEAA, NPInter mature

microRNAs (33):
hsa-miR-20b-3p hsa-miR-19a-3p hsa-miR-26b-3p hsa-miR-4295 hsa-miR-519d-3p hsa-miR-140-3p hsa-miR-26a-2-3p hsa-miR-17-3p hsa-miR-1297 hsa-miR-20a-3p hsa-miR-200c-3p hsa-miR-324-3p hsa-miR-135a-5p hsa-miR-301a-3p hsa-miR-106b-3p hsa-miR-3666 hsa-miR-106a-3p hsa-miR-93-3p hsa-miR-130a-3p hsa-miR-130b-3p hsa-miR-873-5p hsa-miR-21-3p hsa-miR-135b-3p hsa-miR-454-3p hsa-miR-218-1-3p
hsa-miR-526b-3p hsa-miR-429 hsa-miR-200b-3p hsa-miR-4465 hsa-miR-590-3p hsa-miR-301b-3p hsa-miR-409-3p hsa-miR-19b-1-5p

microRNA set: SAMD8
